5-(carboxyamino)imidazole ribonucleotide synthase activity
Pseudomonas aeruginosa PAO1, Gene Ontology annotations

Catalysis of the reaction: 5-amino-1-(5-phospho-D-ribosyl)imidazole + ATP + bicarbonate = 5-carboxyamino-1-(5-phospho-D-ribosyl)imidazole + ADP + 3 H+ + phosphate.

Identifier: GO:0034028
Parent terms: is a ligase activity, forming carbon-nitrogen bonds
Aspect: molecular function
Evidence codes: IEA electronic annotation

Genes annotated directly (1):
- purK (5-(carboxyamino)imidazole ribonucleotide synthase): enables, IEA
